Organism: Homo sapiens
Source: Enrichr library CCLE Proteomics 2020
Set type: proteins with high abundance in a cell line or tissue by mass spectrometry
Resource: https://portals.broadinstitute.org/ccle

Genes (362):
PCDHA13, OGFRL1, NUMBL, SPART, ADAMTS12, PPT2, ZSCAN18, ADK, MOCOS, TRIO, KATNAL1, CDA, ORMDL3, USP25, HGFAC, NKIRAS1, DEPDC7, ETV1, STARD9, EPB41L3, DCTN4, UCHL1, TRIP10, HOXC8, CNN3,
FBN2, DKK3, CLCA2, SPATA33, AKIRIN2, NEDD9, MSLN, NUDT15, EPHB1, FHL2, NUDC, NOTCH2, TRIM58, RAB11FIP1, SOWAHC, PRSS21, ICAM2, PRTFDC1, CCDC80, CARD10, MAP4, TCF7, BRIP1, DBN1, CLIC2,
HYLS1, CDC37, CYB5R4, ZMYND19, ALDH7A1, SNX6, MICAL3, SAC3D1, GID8, PHACTR4, APBB2, OTUD5, CNOT11, CSPP1, ZNF114, PAWR, CEP15, EEIG2, SPECC1L, CBY1, BRSK1, NDFIP2, CDH2, VPS36, LMCD1,
LSM1, UAP1, NTMT1, MZT2A, FCHSD1, ARFGAP3, KCMF1, PDE1C, PSMA4, FREM1, BRWD1, GOLGA8O, PPP2R5B, CDC42EP4, MICB, ARHGAP39, PIM1, RNF10, MROH1, ERC1, MIER1, DCTN3, PLCB4, ELOB, PPP2R3C,
SHANK2, AS3MT, CEP192, SHF, WWC1, TMX1, PABPC1, SYNCRIP, S100A13, TTC27, METTL14, FZD2, BTBD10, MLXIP, RPA2, CAMK2G, ERBIN, AKIRIN1, NOXO1, HECW1, RANBP3, PDLIM3, CINP, TUBB2B, MEIOC,
UBALD2, KLC1, MECR, FER1L5, FLNC, FAM53C, SEPTIN10, SNX24, DNAJB4, WDR77, PPP1R12A, TUBB2A, DR1, ELAVL2, FHL1, NOSIP, RBMS2, MCAM, FADS3, LUC7L, BCCIP, CDKN2A, DNAJC6, EZR, ENKD1,
CDC25B, TUBB6, FLJ22184, DEPDC1, CEP72, IL18, CEP170, SPAG17, CDC42EP2, POFUT4, ATG14, NANP, PSMA8, PABPC1L, CCN1, BLTP3A, ZFYVE19, STXBP6, PWP1, PLCZ1, TTC9C, FAHD2A, GINS2, PPP2CB, FOLR1,
DRAP1, RFLNB, FN1, NECTIN2, LATS2, STARD13, ZNF430, CFP, RHOBTB3, PSRC1, CHORDC1, ZNG1B, PITPNM2, HSPB2, CHLSN, TESMIN, PPP1R14C, EGR1, PAIP2, YWHAE, GIPC3, DESI2, HSP90AA1, SNX15, DIXDC1,
DUS2, FBLN7, SNX16, CYBA, SMAD4, ATAT1, TUBB1, ZNF791, ADISSP, RAI14, IGSF21, CASP4, FBF1, MAP4K4, MTCL1, RASAL2, ABL1, BAG4, TUBB4A, EVI5, CCDC9B, TGFB1I1, FTSJ1, RAB3IL1, SYNGR1,
CLEC16A, RELT, IBTK, TUFT1, GINS4, PDE6D, ABI3, AARSD1, ATXN2, PPP1R14A, SH3GLB1, NME4, ANKRD2, MKRN2, CYP11A1, CFAP410, BHLHE22, MACROD1, HSF1, SIAH2, ERBB3, PRDM8, CDC7, YBX2, MYCL,
PROSER2, INA, APOA4, BTBD8, ADAMTSL4, CRYAB, CILP2, BORA, CDC25C, LY6K, PSMF1, FAM50A, SMAP1, CCDC102A, CORO1C, PAPPA2, EPHA10, DLC1, GTF2F1, CACNB2, DDX25, CCDC18, SNX14, CDKN3, SCHIP1,
FAM168A, AJUBA, HSPA13, CRK, RBP7, MFAP5, LHPP, CTTNBP2NL, C8orf33, KIF1B, CFL2, UBTD1, BCAS3, NGRN, LRRCC1, ENOX2, EID1, CCDC92, MEGF6, PM20D2, TNFRSF12A, ENPP4, SPINDOC, CDH4, PAX8,
SLC25A14, EFEMP2, PTK2, TRIM65, DFFA, SPA17, SPDL1, AEBP1, PTN, RANBP9, FOXD2, ICAM1, ANKRD39, CDCA4, MYPN, EFNB1, EDARADD, CYTH3, IMPDH2, SAV1, RIMKLB, PPME1, USP9Y, LRRC14, FSD1,
BCAT1, WDR44, PSMA2, FKBP1B, KIN, EPB41L5, SH3PXD2A, OPHN1, ARHGEF28, PTS, ZRANB2, MPL, OSER1, SFMBT2, KIRREL1, DPH5, BTG3, TXNDC9, COL1A1, LRRC7, STK31, ZNF451, CLIC4, HLTF, SAMD4A,
GTF2F2, C5, OSBPL11, SH3BP5L, LIG4, REXO2, THBS3, TRAK1, GLYATL2, PPP1CC, YAP1, CCDC8

Gene list: OVCAR8 OVARY TenPx24
